Organism: Homo sapiens
Source: Alliance of Genome Resources disease annotations
Evidence codes: IAGP association of genotype and phenotype

Associated genes (1):
- IL12RB1 (interleukin 12 receptor subunit beta 1): implicated, IAGP

Disease: immunodeficiency 30
A T cell and NK cell immunodeficiency characterized by absence of responses to IL12 and IL23 in T calls and NK cells that has material basis in homozygous or compound heterozygous mutation in the IL12RB1 gene on chromosome 19p13.11.
Identifier: DOID:0111990
Synonyms: IL12RB1 Deficiency; IMD30; Mendelian susceptibility to interleukin 12 receptor beta 1 deficiency; Mendelian susceptibility to mycobacterial diseases due to complete IL12RB1 deficiency; MSMD due to complete IL12RB1 deficiency; MSMD due to complete interleukin 12 receptor beta 1 deficiency
Parent terms: is a autosomal recessive disease; is a T cell and NK cell immunodeficiency
